Set: BCLAF1 (part 4 of 4)
Species: Homo sapiens
Database: Harmonizome dataset ENCODE Transcription Factor Targets
Description: BCL2-associated transcription factor 1. This gene encodes a transcriptional repressor that interacts with several members of the BCL2 family of proteins. Overexpression of this protein induces apoptosis, which can be suppressed by co-expression of BCL2 proteins. The protein localizes to dot-like structures throughout the nucleus, and redistributes to a zone near the nuclear envelope in cells undergoing apoptosis. Multiple transcript variants encoding different isoforms have been found for this gene. [provided by RefSeq, Jul 2008] (NCBI Entrez Gene Database, 9774)
Link: http://www.ncbi.nlm.nih.gov/gene/9774
Set type: transcription factor
Association: target gene-transcription factor associations by binding of transcription factor near transcription start site of gene
Measurement: transcription factor DNA-binding by ChIP-seq

Genes, continued:
SLC35B2, SLC35B3, SLC35B4, SLC35C1, SLC35D1, SLC35E1, SLC35E2A, SLC35E3, SLC35E4, SLC35F2, SLC35F5, SLC35G1, SLC35H1, SLC36A1, SLC36A4, SLC37A2, SLC37A4, SLC38A1, SLC38A10, SLC38A2, SLC38A6, SLC38A9, SLC39A1, SLC39A10, SLC39A11,
SLC39A13, SLC39A3, SLC39A6, SLC39A8, SLC39A9, SLC3A2, SLC44A1, SLC44A2, SLC46A1, SLC46A3, SLC49A4, SLC4A1AP, SLC4A2, SLC4A8, SLC50A1, SLC52A2, SLC5A3, SLC5A5, SLC5A6, SLC60A2, SLC66A1, SLC66A2, SLC66A3, SLC67A2, SLC6A16,
SLC6A6, SLC6A9, SLC71A1, SLC71A3P, SLC75A1, SLC7A1, SLC7A11, SLC7A4, SLC7A5, SLC7A5P1, SLC7A5P2, SLC7A6, SLC7A6OS, SLC9A1, SLC9A3-OT1, SLC9A5, SLC9A7, SLC9A8, SLC9A9, SLC9B1, SLC9B2, SLC9C1, SLC9D1, SLCO4C1, SLF1,
SLF2, SLFN11, SLFN12L, SLFN13, SLIRP, SLK, SLMAP, SLTM, SLU7, SLX4, SLX4IP, SLX9, SMAD2, SMAD3, SMAD4, SMAD7, SMAGP, SMAP1, SMAP2, SMARCA2, SMARCA4, SMARCA5, SMARCAD1, SMARCAL1, SMARCB1,
SMARCC1, SMARCC2, SMARCD1, SMARCD2, SMARCE1, SMC1A, SMC2, SMC3, SMC4, SMC5, SMC6, SMCHD1, SMCO4, SMCR8, SMDT1, SMG1, SMG5, SMG6, SMG7, SMG7-AS1, SMG8, SMG9, SMIM11, SMIM12, SMIM13,
SMIM14, SMIM15, SMIM19, SMIM20, SMIM26, SMIM29, SMIM3, SMIM5, SMIM7, SMIM8, SMNDC1, SMO, SMPD1, SMPD2, SMPD3, SMPD4, SMU1, SMUG1, SMURF1, SMURF2, SMYD4, SNAI1, SNAI2, SNAP23, SNAP25,
SNAP29, SNAP47, SNAPC3, SNAPC4, SNAPC5, SNAPIN, SND1, SNF8, SNHG1, SNHG10, SNHG11, SNHG12, SNHG15, SNHG20, SNHG29, SNHG3, SNHG32, SNHG4, SNHG5, SNHG6, SNHG7, SNHG8, SNHG9, SNN, SNORA1,
SNORA10, SNORA12, SNORA13, SNORA14B, SNORA16A, SNORA17A, SNORA17B, SNORA18, SNORA21, SNORA24, SNORA25, SNORA26, SNORA27, SNORA31, SNORA33, SNORA37, SNORA3A, SNORA4, SNORA40, SNORA44, SNORA48, SNORA50C, SNORA52, SNORA57, SNORA6,
SNORA61, SNORA63, SNORA64, SNORA67, SNORA68, SNORA70, SNORA71A, SNORA71C, SNORA71D, SNORA71E, SNORA72, SNORA78, SNORA7A, SNORA8, SNORA80B, SNORA81, SNORA84, SNORA9, SNORD10, SNORD100, SNORD101, SNORD104, SNORD105, SNORD105B, SNORD110,
SNORD12, SNORD12B, SNORD12C, SNORD139, SNORD15A, SNORD17, SNORD18A, SNORD1A, SNORD1B, SNORD1C, SNORD2, SNORD22, SNORD24, SNORD25, SNORD26, SNORD27, SNORD28, SNORD29, SNORD30, SNORD31, SNORD32A, SNORD33, SNORD34, SNORD35A, SNORD35B,
SNORD36A, SNORD36B, SNORD36C, SNORD38A, SNORD42A, SNORD42B, SNORD43, SNORD44, SNORD45A, SNORD45B, SNORD45C, SNORD46, SNORD47, SNORD48, SNORD49A, SNORD49B, SNORD4B, SNORD5, SNORD50A, SNORD50B, SNORD52, SNORD54, SNORD55, SNORD56, SNORD56B,
SNORD57, SNORD58A, SNORD58B, SNORD58C, SNORD59A, SNORD6, SNORD60, SNORD61, SNORD65, SNORD68, SNORD74, SNORD75, SNORD76, SNORD77, SNORD78, SNORD79, SNORD80, SNORD81, SNORD83B, SNORD87, SNORD88A, SNORD88B, SNORD93, SNORD95, SNORD96A,
SNORD99, SNRNP200, SNRNP25, SNRNP27, SNRNP35, SNRNP40, SNRNP70, SNRPA, SNRPA1, SNRPB, SNRPB2, SNRPC, SNRPD1, SNRPD2, SNRPD3, SNRPE, SNRPF, SNRPG, SNTB2, SNU13, SNUPN, SNX1, SNX10, SNX11, SNX13,
SNX14, SNX15, SNX17, SNX18, SNX19, SNX2, SNX20, SNX24, SNX25, SNX27, SNX29, SNX3, SNX30, SNX4, SNX5, SNX8, SOCS1, SOCS2, SOCS3, SOCS4, SOCS6, SON, SORL1, SOS1, SOS2,
SOST, SOX12, SOX4, SOX9, SP100, SP140, SP140L, SP3, SP4, SPA17, SPAG1, SPAG16, SPAG4, SPAG5, SPAG5-AS1, SPAG6, SPAG7, SPAG8, SPAG9, SPART-AS1, SPAST, SPATA2, SPATA20, SPATA24, SPATA2L,
SPATA32, SPATA33, SPATA4, SPATA6L, SPATC1, SPATS2, SPC25, SPCS1, SPCS2, SPCS3, SPDL1, SPDYC, SPECC1, SPECC1L, SPEN, SPEN-AS1, SPG11, SPG21, SPG7, SPHK1, SPHK2, SPIB, SPICE1, SPIDR, SPIN1,
SPIN2B, SPIRE2, SPMIP4, SPN, SPNS1, SPOCD1, SPOP, SPOPL, SPPL2A, SPRED1, SPRED2, SPRING1, SPRTN, SPRY2, SPRYD3, SPRYD4, SPRYD7, SPSB2, SPTAN1, SPTBN5, SPTLC1, SPTLC3, SPTSSA, SPTY2D1, SQLE,
SQOR, SQSTM1, SRA1, SRBD1, SRC, SRCAP, SRCIN1, SRD5A1, SRD5A3, SREBF1, SREBF2, SREK1, SREK1IP1, SRF, SRFBP1, SRGAP1, SRGN, SRM, SRP19, SRP54, SRP68, SRP72, SRP9, SRPK1, SRPRA,
SRR, SRRD, SRRM1, SRRM2, SRRM3, SRRT, SRSF1, SRSF10, SRSF11, SRSF12, SRSF2, SRSF3, SRSF4, SRSF5, SRSF6, SRSF7, SRSF8, SRSF9, SRXN1, SS18, SS18L1, SSB, SSBP1, SSBP2, SSBP4,
SSH1, SSH2, SSNA1, SSR1, SSR2, SSR3, SSR4P1, SSRP1, SSU72, SSX2IP, ST13, ST20, ST20-AS1, ST20-MTHFS, ST3GAL2, ST3GAL3, ST3GAL5, ST3GAL6, ST6GAL1, ST6GALNAC4, ST6GALNAC6, ST7, ST7-AS1, ST7-OT4, ST7L,
ST8SIA1, ST8SIA4, STAG1, STAG2, STAG3L2, STAG3L4, STAM, STAM2, STAMBP, STAMBPL1, STAP1, STARD10, STARD3, STARD3NL, STARD4, STARD7, STARD9, STAT1, STAT2, STAT3, STAT4, STAT5A, STAT5B, STAT6, STAU1,
STAU2, STEAP1, STEAP1B, STEEP1, STIL, STIM1, STIM2, STING1, STIP1, STK10, STK11, STK11IP, STK16, STK17A, STK17B, STK24, STK25, STK3, STK36, STK38L, STK4, STK40, STKLD1, STMN1, STMP1,
STN1, STOM, STOML1, STOML2, STPG2, STRADA, STRADB, STRAP, STRBP, STRIP1, STRN, STRN3, STRN4, STT3A, STT3B, STUB1, STUM, STX10, STX11, STX12, STX16, STX16-NPEPL1, STX17, STX18, STX4,
STX5, STX6, STX7, STX8, STXBP3, STXBP4, STXBP5, STYK1, STYXL1, SUB1, SUCLG1, SUCLG2, SUCO, SUDS3, SUGCT, SUGP1, SUGP2, SUGT1, SUGT1P3, SULF2, SUMF1, SUMF2, SUMO1, SUMO2, SUN1,
SUN2, SUOX, SUPT16H, SUPT20H, SUPT3H, SUPT4H1, SUPT5H, SUPT6H, SUPT7L, SUPV3L1, SURF1, SURF2, SURF4, SURF6, SUSD6, SUV39H2, SUZ12, SUZ12P1, SV2B, SVIP, SWAP70, SWI5, SWSAP1, SWT1, SYCE2,
SYDE2, SYF2, SYK, SYMPK, SYNCRIP, SYNGAP1, SYNGR2, SYNGR4, SYNJ1, SYNJ2BP, SYNJ2BP-COX16, SYNRG, SYP, SYPL1, SYS1, SYS1-DBNDD2, SYT11, SYT14, SYT17, SYT5, SYT7, SYTL1, SYTL3, SYVN1, SZRD1,
TAB1, TAB2, TACC3, TACO1, TACSTD2, TADA1, TADA2A, TADA3, TAF1, TAF10, TAF11, TAF12, TAF13, TAF15, TAF1A, TAF1B, TAF1C, TAF1D, TAF2, TAF3, TAF4B, TAF5, TAF5L, TAF6, TAF6L,
TAF7, TAF8, TAF9, TAGAP, TAGLN2, TALDO1, TAMM41, TANGO2, TANGO6, TANK, TAOK1, TAOK2, TAOK3, TAPBPL, TARBP1, TARBP2, TARDBP, TARS1, TARS2, TARS3, TAS1R1, TASL, TASOR, TASOR2, TATDN1,
TATDN2, TATDN3, TAX1BP1, TAX1BP3, TBC1D1, TBC1D10C, TBC1D12, TBC1D13, TBC1D14, TBC1D15, TBC1D17, TBC1D19, TBC1D2, TBC1D20, TBC1D22A, TBC1D22B, TBC1D23, TBC1D24, TBC1D25, TBC1D2B, TBC1D30, TBC1D31, TBC1D32, TBC1D4, TBC1D5,
TBC1D7, TBC1D8, TBC1D9B, TBCA, TBCB, TBCC, TBCCD1, TBCD, TBCK, TBK1, TBL1X, TBL1XR1, TBL2, TBL3, TBP, TBPL1, TBX21, TBX6, TBXAS1, TCAF1, TCAIM, TCEA1, TCEA2, TCEANC, TCEANC2,
TCERG1, TCF12, TCF25, TCF3, TCF7, TCHP, TCIRG1, TCL1A, TCOF1, TCP1, TCP11L1, TCP11L2, TCTA, TCTN1, TCTN3, TDG, TDP1, TDP2, TDRD3, TDRD7, TEC, TECPR2, TECR, TEDC1, TEFM,
TEN1, TEN1-CDK3, TENT2, TENT4A, TENT4B, TENT5A, TERC, TERF1, TERF2, TERF2IP, TES, TESC, TESK1, TESPA1, TET1, TET2, TEX10, TEX14, TEX2, TEX22, TEX261, TEX264, TEX30, TEX9, TFAM,
TFAP4, TFB1M, TFB2M, TFCP2, TFE3, TFEB, TFG, TFIP11, TFPI, TFPT, TFRC, TGDS, TGFB1, TGFB3, TGFBR1, TGFBRAP1, TGIF2, TGIF2-RAB5IF, TGM2, TGOLN2, TGS1, THADA, THAP1, THAP10, THAP11,
THAP12, THAP2, THAP3, THAP4, THAP5, THAP6, THAP7, THAP7-AS1, THAP8, THAP9, THBS1, THBS3, THEM4, THEM6, THEMIS2, THG1L, THNSL1, THOC1, THOC2, THOC5, THOC6, THOC7, THRAP3, THRB, THSD1P1,
THUMPD1, THUMPD3, THYN1, TIA1, TIAL1, TICAM1, TICAM2, TIFA, TIGAR, TIGD1, TIGD2, TIGD4, TIGD6, TIGD7, TIMCC, TIMELESS, TIMM10, TIMM10B, TIMM13, TIMM17A, TIMM17B, TIMM21, TIMM22, TIMM29, TIMM44,
TIMM50, TIMM8A, TIMM8B, TIMM9, TIMMDC1, TIMP1, TINF2, TIPARP, TIPARP-AS1, TIPE1, TIPIN, TIPRL, TIRAP, TJP2, TK1, TK2, TKFC, TLCD1, TLE3, TLE4, TLE5, TLE6, TLK2, TLL2, TLN1,
TLNRD1, TLR1, TLR10, TLR5, TLR6, TLR7, TM2D1, TM2D2, TM2D3, TM4SF19, TM4SF19-DYNLT2B, TM7SF2, TM7SF3, TM9SF1, TM9SF2, TM9SF3, TM9SF4, TMA16, TMA7, TMBIM1, TMBIM4, TMBIM6, TMC6, TMC8, TMCC2,
TMCO1, TMCO4, TMCO6, TMED1, TMED10, TMED2, TMED4, TMED5, TMED7, TMED7-TICAM2, TMED8, TMED9, TMEM101, TMEM102, TMEM106A, TMEM106B, TMEM106C, TMEM107, TMEM109, TMEM11, TMEM115, TMEM116, TMEM117, TMEM120B, TMEM123,
TMEM126A, TMEM126B, TMEM127, TMEM128, TMEM129, TMEM131, TMEM131L, TMEM134, TMEM135, TMEM138, TMEM140, TMEM141, TMEM143, TMEM147, TMEM14B, TMEM14C, TMEM150A, TMEM154, TMEM156, TMEM160, TMEM161A, TMEM161B, TMEM165, TMEM167A, TMEM167B,
TMEM168, TMEM17, TMEM170A, TMEM170B, TMEM179B, TMEM18, TMEM183A, TMEM183BP, TMEM185B, TMEM186, TMEM187, TMEM192, TMEM198, TMEM198B, TMEM203, TMEM205, TMEM208, TMEM209, TMEM214, TMEM216, TMEM217, TMEM222, TMEM223, TMEM230, TMEM231,
TMEM234, TMEM238, TMEM242, TMEM243, TMEM245, TMEM248, TMEM250, TMEM255A, TMEM256, TMEM256-PLSCR3, TMEM258, TMEM259, TMEM260, TMEM263, TMEM267, TMEM268, TMEM277P, TMEM33, TMEM35B, TMEM38A, TMEM38B, TMEM39A, TMEM39B, TMEM41A, TMEM41B,
TMEM42, TMEM43, TMEM50B, TMEM53, TMEM59, TMEM60, TMEM62, TMEM63A, TMEM64, TMEM65, TMEM68, TMEM69, TMEM70, TMEM72-AS1, TMEM74, TMEM79, TMEM80, TMEM87A, TMEM87B, TMEM91, TMEM95, TMEM97, TMEM9B, TMF1, TMOD1,
TMPO, TMPPE, TMPRSS9, TMSB10, TMSB4X, TMT1A, TMTC2, TMTC3, TMTC4, TMUB2, TMX1, TMX3, TNFAIP1, TNFAIP3, TNFAIP8, TNFRSF10A, TNFRSF10A-DT, TNFRSF10B, TNFRSF10D, TNFRSF12A, TNFRSF13B, TNFRSF13C, TNFRSF14, TNFRSF17, TNFRSF19,
TNFRSF1A, TNFRSF21, TNFRSF4, TNFRSF6B, TNFRSF8, TNFSF13, TNFSF13B, TNFSF14, TNFSF9, TNIK, TNIP1, TNIP2, TNK2, TNKS, TNKS2, TNNI2, TNPO1, TNPO2, TNPO3, TNRC6A, TNRC6B, TOB1, TOB2, TOB2P1, TOE1,
TOGARAM1, TOM1, TOMM20, TOMM20L, TOMM22, TOMM40, TOMM40L, TOMM5, TOMM6, TOMM70, TONSL, TOP2A, TOP2B, TOP3A, TOP3B, TOP6BL, TOPBP1, TOPORS, TOR1A, TOR1AIP1, TOR1AIP2, TOR1B, TOR2A, TOR3A, TOR4A,
TOX4, TP53, TP53BP1, TP53BP2, TP53I13, TP53I3, TP53INP1, TP53RK, TP53TG1, TP63, TP73, TPCN1, TPD52, TPD52L2, TPGS1, TPGS2, TPH2, TPI1P2, TPK1, TPMT, TPP2, TPR, TPRA1, TPRKB, TPST1,
TPT1, TPTE2P6, TPTEP1, TPX2, TRA2A, TRA2B, TRABD, TRABD2A, TRADD, TRAF1, TRAF2, TRAF3, TRAF3IP2, TRAF3IP2-AS1, TRAF3IP3, TRAF4, TRAF5, TRAF6, TRAF7, TRAFD1, TRAK2, TRAM1, TRAM2, TRAP1, TRAPPC1,
TRAPPC10, TRAPPC11, TRAPPC12, TRAPPC13, TRAPPC14, TRAPPC2, TRAPPC2B, TRAPPC3, TRAPPC4, TRAPPC5, TRAPPC6A, TRAPPC6B, TRAPPC8, TRAPPC9, TRDMT1, TREML2, TRERF1, TREX1, TRIAP1, TRIB1, TRIB2, TRIB3, TRIM13, TRIM14, TRIM22,
TRIM23, TRIM24, TRIM25, TRIM28, TRIM33, TRIM35, TRIM37, TRIM38, TRIM4, TRIM41, TRIM44, TRIM46, TRIM5, TRIM52, TRIM59, TRIM61, TRIM65, TRIM69, TRIM7, TRIM8, TRIO, TRIP10, TRIP11, TRIP12, TRIP13,
TRIP4, TRIQK, TRIR, TRMO, TRMT1, TRMT10A, TRMT10B, TRMT10C, TRMT11, TRMT112, TRMT13, TRMT1L, TRMT2A, TRMT44, TRMT5, TRMT6, TRMT61A, TRMT61B, TRMU, TRNAU1AP, TRNT1, TROAP, TRPC4AP, TRPM7, TRPT1,
TRPV2, TRPV3, TRRAP, TRUB1, TRUB2, TSACC, TSC1, TSC2, TSC22D1, TSC22D2, TSC22D4, TSEN15, TSEN34, TSEN54, TSFM, TSG101, TSGA10, TSHR, TSHZ1, TSLIG1, TSLIG3A, TSLIG3B, TSLIG3C, TSN, TSNARE1,
TSNAX, TSNAX-DISC1, TSNAXIP1, TSPAN12, TSPAN14, TSPAN31, TSPAN33, TSPAN4, TSPOAP1, TSPYL1, TSR1, TSR2, TSR3, TSSC4, TSSK6, TSTD1, TSTD2, TTBK2, TTC1, TTC12, TTC13, TTC14, TTC16, TTC17, TTC19,
TTC21A, TTC21B, TTC23, TTC23L, TTC27, TTC28-AS1, TTC3, TTC31, TTC32, TTC33, TTC39C, TTC4, TTC41P, TTC5, TTC7A, TTC8, TTC9, TTC9C, TTF2, TTI1, TTI2, TTK, TTLL1, TTLL11, TTLL12,
TTLL3, TTLL4, TTPAL, TTYH2, TUBA1A, TUBA1B, TUBA1C, TUBA4A, TUBA4B, TUBA8, TUBB1, TUBB2A, TUBB4B, TUBE1, TUBGCP2, TUBGCP3, TUBGCP5, TUBGCP6, TUFM, TUG1, TULP3, TUSC2, TUT1, TUT4, TUT7,
TVP23B, TWF1, TWF2, TWSG1, TXLNA, TXLNB, TXLNG, TXN, TXN2, TXNDC11, TXNDC12, TXNDC15, TXNDC17, TXNDC9, TXNIP, TXNL1, TXNL4A, TXNL4B, TXNRD1, TYK2, TYMP, TYMS, TYMSOS, TYROBP, TYSND1,
TYW1, TYW1B, TYW2, TYW3, TYW5, U2AF1, U2AF1L4, U2AF2, U2SURP, UBA1, UBA2, UBA3, UBA52, UBA6, UBA7, UBAC1, UBAC2, UBAC2-AS1, UBALD1, UBALD2, UBAP1, UBAP2, UBAP2L, UBB, UBC,
UBE2A, UBE2B, UBE2C, UBE2D1, UBE2D2, UBE2D3, UBE2D4, UBE2E1, UBE2E2, UBE2E3, UBE2F, UBE2F-SCLY, UBE2G1, UBE2G2, UBE2H, UBE2I, UBE2J1, UBE2J2, UBE2K, UBE2L3, UBE2L6, UBE2M, UBE2N, UBE2O, UBE2Q1,
UBE2Q2, UBE2R2, UBE2S, UBE2V1, UBE2V2, UBE2W, UBE2Z, UBE3A, UBE3B, UBE3C, UBE3D, UBE4A, UBE4B, UBFD1, UBIAD1, UBL3, UBL5, UBL7, UBLCP1, UBN1, UBOX5, UBP1, UBQLN1, UBQLN4, UBR1,
UBR2, UBR3, UBR4, UBR5, UBR7, UBTD1, UBTD2, UBTF, UBXN1, UBXN11, UBXN2A, UBXN2B, UBXN4, UBXN6, UBXN7, UBXN8, UCHL3, UCHL5, UCK2, UCKL1, UCP2, UEVLD, UFC1, UFL1, UFM1,
UFSP1, UFSP2, UGCG, UGDH, UGGT1, UGP2, UHMK1, UHRF2, UIMC1, ULK1, ULK2, ULK3, ULK4, UMODL1, UMPS, UNC13D, UNC45A, UNC50, UNC5C, UNC79, UNC93B1, UNK, UNKL, UPF1, UPF2,
UPF3A, UPK2, UPP1, UQCC1, UQCC2, UQCC3, UQCC5, UQCC6, UQCR10, UQCR11, UQCRC2, UQCRFS1, UQCRH, UQCRQ, URB2, URGCP, URM1, UROD, UROS, USB1, USE1, USF1, USF2, USO1, USP1,
USP10, USP11, USP12, USP13, USP14, USP15, USP16, USP18, USP19, USP20, USP21, USP22, USP24, USP25, USP28, USP3, USP30, USP31, USP32, USP33, USP34, USP35, USP36, USP37, USP38,
USP39, USP4, USP40, USP42, USP45, USP46, USP47, USP48, USP49, USP5, USP6NL, USP7, USP8, USP9X, USPL1, UST, UTP11, UTP15, UTP18, UTP23, UTP25, UTP3, UTP4, UTP6, UTS2B,
UVRAG, UVSSA, UXS1, VAC14, VAMP1, VAMP4, VANGL1, VAPA, VAPB, VASH1, VASP, VAV1, VAV2, VAV3, VBP1, VCAM1, VCF1, VCF2, VCP, VCPIP1, VCPKMT, VDAC1, VDAC2, VDAC3, VDR,
VEGFA, VEZF1, VEZT, VHL, VILL, VIM, VIPAS39, VIRMA, VKORC1, VMA12, VMA22, VMAC, VMP1, VOPP1, VPREB3, VPS11, VPS13A, VPS13B, VPS13C, VPS13D, VPS16, VPS18, VPS25, VPS26A, VPS26B,
VPS26C, VPS28, VPS29, VPS33A, VPS33B, VPS35, VPS35L, VPS36, VPS37A, VPS37B, VPS37C, VPS37D, VPS41, VPS45, VPS4A, VPS4B, VPS50, VPS53, VPS54, VPS72, VPS9D1, VRK1, VRK2, VRK3, VSIR,
VSTM2L, VTA1, VTI1A, VTI1B, VTN, VTRNA1-1, VTRNA1-2, VTRNA1-3, VTRNA2-1, VWA8, VWCE, VWDE, WAC, WAPL, WARS1, WARS2, WAS, WASF1, WASF2, WASH2P, WASHC2A, WASHC2C, WASHC3, WASHC4, WASHC5,
WASL, WBP1, WBP11, WBP1L, WBP2, WBP2NL, WBP4, WDFY1, WDFY2, WDFY4, WDHD1, WDPCP, WDR1, WDR11, WDR12, WDR18, WDR19, WDR24, WDR25, WDR26, WDR27, WDR3, WDR31, WDR33, WDR36,
WDR37, WDR4, WDR41, WDR43, WDR44, WDR45, WDR45B, WDR47, WDR5, WDR53, WDR54, WDR55, WDR5B, WDR6, WDR62, WDR7, WDR70, WDR73, WDR74, WDR75, WDR76, WDR81, WDR82, WDR83, WDR83OS,
WDR87, WDR89, WDR90, WDR91, WDTC1, WEE1, WHAMM, WIPI1, WNK1, WNT1, WNT10A, WNT2B, WRAP53, WRAP73, WRN, WRNIP1, WSB1, WTAP, WWC1, WWOX, WWP1, WWP2, WWTR1-AS1, XAF1, XBP1,
XIAP, XIST, XKR6, XKR7, XKR9, XPA, XPC, XPNPEP3, XPO1, XPO4, XPO5, XPO6, XPO7, XPOT, XPR1, XRCC2, XRCC4, XRCC5, XRCC6, XRN1, XRN2, XRRA1, XTBD1, XXYLT1, XYLB,
XYLT2, YAE1, YAF2, YAP1, YARS1, YARS2, YBEY, YBX1, YBX2, YBX3, YDJC, YEATS2, YEATS4, YES1, YIF1B, YIPF2, YIPF3, YIPF4, YIPF6, YJU2, YJU2B, YKT6, YLPM1, YME1L1, YPEL1,
YRDC, YTHDC1, YTHDC2, YTHDF1, YTHDF2, YTHDF3, YWHAB, YWHAE, YWHAG, YWHAQ, YWHAZ, YY1, YY1AP1, ZBED11, ZBED4, ZBED5, ZBED6, ZBED8, ZBED8L, ZBP1, ZBTB1, ZBTB10, ZBTB11, ZBTB14, ZBTB17,
ZBTB2, ZBTB20, ZBTB21, ZBTB25, ZBTB26, ZBTB3, ZBTB32, ZBTB35, ZBTB37, ZBTB39, ZBTB4, ZBTB40, ZBTB41, ZBTB43, ZBTB45, ZBTB5, ZBTB6, ZBTB7A, ZBTB7B, ZC2HC1A, ZC2HC1C, ZC3H10, ZC3H11A, ZC3H12A, ZC3H12C,
ZC3H12D, ZC3H13, ZC3H14, ZC3H15, ZC3H18, ZC3H3, ZC3H4, ZC3H6, ZC3H7A, ZC3H7B, ZC3H8, ZC3HAV1, ZC3HC1, ZCCHC17, ZCCHC2, ZCCHC3, ZCCHC4, ZCCHC7, ZCCHC8, ZCCHC9, ZCRB1, ZCWPW1, ZDHHC13, ZDHHC14, ZDHHC16,
ZDHHC17, ZDHHC2, ZDHHC20, ZDHHC21, ZDHHC24, ZDHHC3, ZDHHC4, ZDHHC5, ZDHHC6, ZDHHC7, ZEB1, ZEB1-AS1, ZEB2, ZEB2-AS1, ZER1, ZFAND2B, ZFAND3, ZFAND4, ZFAND5, ZFAND6, ZFAS1, ZFAT, ZFAT-AS1, ZFC3H1, ZFP1,
ZFP14, ZFP3, ZFP30, ZFP36, ZFP36L1, ZFP36L2, ZFP37, ZFP62, ZFP64, ZFP69, ZFP69B, ZFP90, ZFP91, ZFP91-CNTF, ZFPL1, ZFR, ZFTA, ZFX, ZFYVE1, ZFYVE16, ZFYVE19, ZFYVE26, ZFYVE27, ZFYVE28, ZFYVE9,
ZGPAT, ZGRF1, ZHX1, ZHX1-C8orf76, ZHX2, ZKSCAN1, ZKSCAN2, ZKSCAN3, ZKSCAN4, ZKSCAN5, ZKSCAN7, ZKSCAN8, ZMAT3, ZMAT5, ZMIZ1, ZMPSTE24, ZMYM1, ZMYM2, ZMYM4, ZMYM5, ZMYM6, ZMYND11, ZMYND12, ZMYND8, ZNF10,
ZNF101, ZNF107, ZNF114, ZNF12, ZNF121, ZNF133, ZNF134, ZNF138, ZNF140, ZNF141, ZNF142, ZNF143, ZNF146, ZNF148, ZNF155, ZNF16, ZNF160, ZNF165, ZNF169, ZNF174, ZNF175, ZNF18, ZNF180, ZNF181, ZNF184,
ZNF189, ZNF195, ZNF197, ZNF2, ZNF20, ZNF200, ZNF202, ZNF205, ZNF207, ZNF211, ZNF212, ZNF213, ZNF215, ZNF217, ZNF219, ZNF22, ZNF22-AS1, ZNF221, ZNF223, ZNF224, ZNF225, ZNF226, ZNF227, ZNF23, ZNF230,
ZNF234, ZNF235, ZNF236, ZNF24, ZNF248, ZNF25, ZNF250, ZNF251, ZNF252P, ZNF252P-AS1, ZNF254, ZNF256, ZNF26, ZNF260, ZNF263, ZNF264, ZNF267, ZNF268, ZNF271P, ZNF274, ZNF276, ZNF277, ZNF280C, ZNF280D, ZNF282,
ZNF283, ZNF284, ZNF292, ZNF296, ZNF3, ZNF30, ZNF302, ZNF304, ZNF317, ZNF318, ZNF319, ZNF32, ZNF324, ZNF326, ZNF331, ZNF333, ZNF335, ZNF337, ZNF33A, ZNF33B, ZNF34, ZNF341, ZNF345, ZNF346, ZNF35,
ZNF350, ZNF354A, ZNF354B, ZNF362, ZNF367, ZNF37A, ZNF37BP, ZNF384, ZNF391, ZNF394, ZNF395, ZNF397, ZNF398, ZNF408, ZNF410, ZNF414, ZNF416, ZNF417, ZNF420, ZNF425, ZNF426, ZNF428, ZNF429, ZNF430, ZNF432,
ZNF433, ZNF436, ZNF436-AS1, ZNF438, ZNF441, ZNF443, ZNF444, ZNF445, ZNF446, ZNF45, ZNF451, ZNF460, ZNF461, ZNF467, ZNF473, ZNF48, ZNF484, ZNF485, ZNF487, ZNF490, ZNF491, ZNF496, ZNF497, ZNF500, ZNF501,
ZNF506, ZNF510, ZNF511, ZNF512, ZNF513, ZNF517, ZNF518A, ZNF524, ZNF527, ZNF528, ZNF530, ZNF543, ZNF544, ZNF546, ZNF547, ZNF548, ZNF549, ZNF551, ZNF552, ZNF554, ZNF555, ZNF557, ZNF561, ZNF562, ZNF563,
ZNF564, ZNF565, ZNF566, ZNF567, ZNF568, ZNF569, ZNF570, ZNF571, ZNF572, ZNF573, ZNF574, ZNF575, ZNF576, ZNF579, ZNF580, ZNF581, ZNF582, ZNF584, ZNF585A, ZNF585B, ZNF586, ZNF587, ZNF589, ZNF592, ZNF593,
ZNF594, ZNF596, ZNF598, ZNF599, ZNF600, ZNF605, ZNF606, ZNF607, ZNF608, ZNF611, ZNF613, ZNF614, ZNF615, ZNF616, ZNF619, ZNF621, ZNF622, ZNF623, ZNF624, ZNF627, ZNF628, ZNF629, ZNF638, ZNF639, ZNF641,
ZNF644, ZNF646, ZNF649, ZNF652, ZNF653, ZNF655, ZNF660, ZNF664, ZNF664-FAM101A, ZNF668, ZNF669, ZNF670, ZNF670-ZNF695, ZNF671, ZNF672, ZNF674, ZNF675, ZNF678, ZNF684, ZNF687, ZNF688, ZNF689, ZNF691, ZNF692, ZNF696, ZNF7,
ZNF70, ZNF700, ZNF706, ZNF707, ZNF708, ZNF710, ZNF717, ZNF721, ZNF724, ZNF74, ZNF740, ZNF746, ZNF747, ZNF749, ZNF75A, ZNF76, ZNF764, ZNF766, ZNF767P, ZNF768, ZNF770, ZNF773, ZNF775, ZNF776, ZNF777,
ZNF780A, ZNF780B, ZNF781, ZNF782, ZNF783, ZNF784, ZNF785, ZNF786, ZNF787, ZNF789, ZNF79, ZNF790, ZNF791, ZNF799, ZNF8, ZNF800, ZNF805, ZNF808, ZNF814, ZNF815P, ZNF816, ZNF816-ZNF321P, ZNF821, ZNF827, ZNF829,
ZNF83, ZNF830, ZNF837, ZNF839, ZNF84, ZNF843, ZNF846, ZNF85, ZNF850, ZNF862, ZNF878, ZNF91, ZNF92, ZNFX1, ZNHIT2, ZNHIT3, ZNHIT6, ZNRD2, ZNRF1, ZNRF2, ZNRF2P1, ZPBP, ZPBP2, ZRANB2, ZRANB3,
ZRSR2, ZSCAN12, ZSCAN16, ZSCAN20, ZSCAN21, ZSCAN22, ZSCAN23, ZSCAN25, ZSCAN26, ZSCAN30, ZSCAN31, ZSCAN32, ZSCAN9, ZSWIM3, ZSWIM6, ZSWIM7, ZSWIM8, ZUP1, ZW10, ZWILCH, ZXDC, ZYG11A, ZYX, ZZEF1, ZZZ3
